PPP2R5D (Homo sapiens): relations recorded in MSigDB transcription factor motif sets

PPP2R5D has its expression controlled by CUX1; ESRRA; HNF1A; HNF4A; MAZ; MTF1; RORA; SP1; SP3; ZNF384.